D2 dopamine receptor binding
Macaca mulatta, Gene Ontology annotations

Binding to a D2 dopamine receptor.

Identifier: GO:0031749
Parent terms: is a dopamine receptor binding
Aspect: molecular function
Evidence codes: IEA electronic annotation

Genes annotated directly (1):
- GNAI1 (G protein subunit alpha i1): enables, IEA
